UBC
Homo sapiens, Harmonizome dataset NURSA Protein-Protein Interactions

ubiquitin C. This gene represents a ubiquitin gene, ubiquitin C. The encoded protein is a polyubiquitin precursor. Conjugation of ubiquitin monomers or polymers can lead to various effects within a cell, depending on the residues to which ubiquitin is conjugated. Ubiquitination has been associated with protein degradation, DNA repair, cell cycle regulation, kinase modification, endocytosis, and regulation of other cell signaling pathways. [provided by RefSeq, Aug 2010] (NCBI Entrez Gene Database, 7316)

Link: http://www.ncbi.nlm.nih.gov/gene/7316
Set type: interacting protein
Association: protein-protein associations by co-occurrence of proteins in complexes recovered using IP-MS
Measurement: protein complex by immuno-precipitation followed by mass spectrometry

Genes (1):
GSTP1
